ANKRD10 (Homo sapiens): relations recorded in curated interaction databases

ANKRD10 interacts with APPBP2 (IntAct/BioGRID) [PMID 25416956]; ATG9A (IntAct/BioGRID) [PMID 32296183]; CHRNA9 (IntAct/BioGRID) [PMID 28514442]; CSTF2 (IntAct/BioGRID) [PMID 32296183]; DPP9 (IntAct/BioGRID) [PMID 28514442, 33961781]; ELAVL1 (BioGRID) [PMID 19322201]; FAM222B (IntAct/BioGRID) [PMID 32296183]; FOXI1 (IntAct/BioGRID) [PMID 32296183]; GAPDH (BioGRID) [PMID 35271311]; GIGYF1 (IntAct/BioGRID) [PMID 32296183]; NXF1 (BioGRID) [PMID 22658674]; OTX1 (IntAct/BioGRID) [PMID 32296183]; PATZ1 (IntAct) [PMID 32296183]; PEF1 (IntAct/BioGRID) [PMID 32296183]; PITX1 (IntAct/BioGRID) [PMID 32296183]; PITX2 (IntAct) [PMID 32296183]; POGZ (IntAct/BioGRID) [PMID 32296183]; POU6F2 (IntAct/BioGRID) [PMID 32296183]; SETX (BioGRID) [PMID 33961781]; SHC3 (IntAct/BioGRID) [PMID 32296183]; SNRPC (IntAct/BioGRID) [PMID 32296183]; TAB2 (BioGRID) [PMID 35271311]; TLX3 (IntAct/BioGRID) [PMID 32296183]; TRIP13 (IntAct/BioGRID) [PMID 32296183]; TRIP6 (BioGRID) [PMID 35271311].
ANKRD10 interacts with ZIC1 (IntAct/BioGRID) [PMID 32296183].